Gene set: PMC8896392-12964 2022 823 MOESM6 ESM.xlsx-BRAF-BRAF BRAF
Species: Homo sapiens
Database: Enrichr library Rummagene kinases
Study: PMC8896392
Set type: gene sets mined from supplementary tables of open-access papers
Resource: https://rummagene.com/

Genes (24):
- ACTA2 (actin alpha 2, smooth muscle)
- ACTL6B (actin like 6B)
- APC (APC regulator of Wnt signaling pathway)
- APC2 (APC regulator of Wnt signaling pathway 2)
- ARMC6 (armadillo repeat containing 6)
- CTNNB1 (catenin beta 1)
- ESR2 (estrogen receptor 2)
- ETS1 (ETS proto-oncogene 1, transcription factor)
- KRAS (KRas proto-oncogene, GTPase)
- MRAS (muscle RAS oncogene homolog)
- PAK2 (p21 (RAC1) activated kinase 2)
- PCSK6 (proprotein convertase subtilisin/kexin type 6)
- PRKCE (protein kinase C epsilon)
- RAF1 (Raf-1 proto-oncogene, serine/threonine kinase)
- RAP1B (RAP1B, member of RAS oncogene family)
- RAP1BL (RAP1B like (pseudogene))
- SGK1 (serum/glucocorticoid regulated kinase 1)
- STAT1 (signal transducer and activator of transcription 1)
- TCF3 (transcription factor 3)
- YWHAB (tyrosine 3-monooxygenase/tryptophan 5-monooxygenase activation protein beta)
- YWHAG (tyrosine 3-monooxygenase/tryptophan 5-monooxygenase activation protein gamma)
- YWHAH (tyrosine 3-monooxygenase/tryptophan 5-monooxygenase activation protein eta)
- YWHAQ (tyrosine 3-monooxygenase/tryptophan 5-monooxygenase activation protein theta)
- YWHAZ (tyrosine 3-monooxygenase/tryptophan 5-monooxygenase activation protein zeta)
